copi-coated vesicle
Homo sapiens, Harmonizome dataset COMPARTMENTS Curated Protein Localization Evidence Scores

A vesicle with a coat formed of the COPI coat complex proteins. COPI-coated vesicles are found associated with Golgi membranes at steady state, are involved in Golgi to endoplasmic reticulum (retrograde) vesicle transport, and possibly also in intra-Golgi transport. (Gene Ontology, GO_0030137)

Set type: cellular component
Association: protein-cellular component associations by integrating evidence from manual literature curation
Measurement: association by literature curation

Genes (18):
COPZ2, COPG2, SCYL1, COPZ1, COPB2, COPB1, TICAM2, TMED2, TMED7, DIPK2A, AP3B2, COPA, COPG1, ARCN1, TMED10, TMED3, COPE, PACS1
